Organism: Homo sapiens
Source: miEAA, NPInter precursor

microRNAs (1):
- hsa-mir-122

microRNA set: RP1-290I10.2
